Organism: Gallus gallus
Source: Gene Ontology annotations
Aspect: molecular function
Evidence codes: IBA biological aspect of ancestor; IEA electronic annotation; ISS sequence or structural similarity

Genes annotated directly (1):
- CASP7 (caspase 7): enables, IEA; ISS

Genes annotated directly: enables, IEA (38):
A0A8V0XWV7, A0A8V0ZV91, A0A8V0YQY6, A0A8V0XNF0, A0A8V0XX66, A0A8V0YA33, A0A8V0YA35, A0A8V0Y5I8, A0A3Q2UPW6, LOC107052288, PSEN2, A0A3Q2UIC2, A0A8V0YIQ4, A0A8V0YSD8, A0A8V0XAE5, LOC112530482, A0A8V0YEU5, A0A8V0XFW7, A0A8V0X900, A0A8V0YTQ0, A0A8V0XIR6, A0A8V0Z7W3, A0A8V0Z880, A0A8V0WZG5, LOC112532140,
A0A8V0YJC3, A0A8V0YKI3, A0A3Q2UC66, A0A8V0XW86, DDI2, LOC107050476, A0A8V0X6E3, PSEN1, A0A8V0YL38, A0A8V0YET1, A0A8V0X645, A0A8V0X8L2, LOC112531814

Genes annotated directly: enables, IEA; IBA (12):
PGC2, CYM, NRIP2, PGA3, LOC100857834, CTSE1, CTSD, BACE2, REN, BACE1, PGB, CTSE2

Further genes annotated to more specific terms (5):
HM13, SPPL3, NCSTN, SPPL2C, SPPL2A

GO term: aspartic-type endopeptidase activity
Catalysis of the hydrolysis of internal, alpha-peptide bonds in a polypeptide chain by a mechanism in which a water molecule bound by the side chains of aspartic residues at the active center acts as a nucleophile.
Identifier: GO:0004190
Synonyms: aspartic endopeptidase activity
Parent terms: is a endopeptidase activity; is a aspartic-type peptidase activity
Child terms with annotated genes: aspartic endopeptidase activity, intramembrane cleaving (7)
